# cardiac ventricle morphogenesis

Organism: Homo sapiens
Source: Harmonizome dataset GO Biological Process Annotations 2025
Set type: biological process
Association: gene-biological process associations from curated gene annotations
Measurement: association by literature curation

The process in which the cardiac ventricle is generated and organized. A cardiac ventricle receives blood from a cardiac atrium and pumps it out of the heart. (Gene Ontology, GO_0003208)

Genes (43):
TBX20 RBPJ PROX1 MEF2C TPM1 DLL4 NOTCH1 TGFBR2 ISL1 MYL3 JAG1 BMP4 GATA4 GSK3A FOXH1 TGFBR3 HAND1 MYL2 FOXF1 GATA3 HEY2 MYH6 TNNI3 ENG PKP2
TGFB2 NPY2R MESP1 HEY1 BMPR1A MYBPC3 FGFR2 HEYL SOX4 TNNT2 NPY5R SMAD7 MYH7 BMP10 SFRP2 FKBP1A CPE TGFB1

Link: http://amigo.geneontology.org/amigo/term/GO:0003208
